Gene set: FBA1
Species: Saccharomyces cerevisiae
Database: YeastEnrichr library PPI Hubs BioGRID 2018
Set type: interaction partners of the named gene

Genes (71):
- SPT8 (SAGA complex subunit SPT8)
- SAM50 (SAM complex subunit SAM50)
- RPO31 (DNA-directed RNA polymerase III core subunit RPO31)
- LSM1 (Lsm1p)
- DHH1 (DExD/H-box ATP-dependent RNA helicase DHH1)
- ULP1 (SUMO protease ULP1)
- RPF2 (rRNA-binding ribosome biosynthesis protein RPF2)
- MYO1 (myosin 1)
- RVB1 (RuvB family ATP-dependent DNA helicase pontin)
- BCY1 (cAMP-dependent protein kinase regulatory subunit BCY1)
- NAB2 (mRNA-binding protein NAB2)
- YPT7 (Rab family GTPase YPT7)
- TOM1 (E3 ubiquitin-protein ligase TOM1)
- YCF1 (ATP-binding cassette glutathione S-conjugate transporter YCF1)
- SSC1 (Hsp70 family ATPase SSC1)
- BRE5 (Bre5p)
- MMM1 (ERMES complex subunit MMM1)
- FAR11 (Far11p)
- SMT3 (SUMO family protein SMT3)
- SSB1 (Hsp70 family ATPase SSB1)
- PEX30 (peroxisome biogenesis protein)
- ERV14 (cornichon family protein)
- DSN1 (MIND complex subunit DSN1)
- ORC1 (origin recognition complex subunit 1)
- CDC43 (protein geranylgeranyltransferase type I subunit CDC43)
- RPN11 (proteasome regulatory particle lid subunit RPN11)
- RPN10 (proteasome regulatory particle base subunit RPN10)
- VID30 (glucose-induced degradation complex subunit VID30)
- RVB2 (RuvB family ATP-dependent DNA helicase reptin)
- PXA1 (ATP-binding cassette long-chain fatty acid transporter PXA1)
- TMA46 (translation machinery-associated protein TMA46)
- TAF9 (chromatin modification protein)
- PXA2 (ATP-binding cassette long-chain fatty acid transporter PXA2)
- YKR104W (uncharacterized protein)
- RPT5 (proteasome regulatory particle base subunit RPT5)
- TAF6 (TATA-binding protein-associated factor TAF6)
- SUS1 (Sus1p)
- TAF5 (chromatin modification protein)
- PUF3 (mRNA-binding protein PUF3)
- IRA2 (Ras GTPase activating protein IRA2)
- SHO1 (osmosensor SHO1)
- RLP7 (Rlp7p)
- RTC1 (Rtc1p)
- GIS2 (mRNA-binding translational activator GIS2)
- RPP0 (60S ribosomal protein uL10 RPP0)
- GCN5 (histone acetyltransferase GCN5)
- TMA108 (Tma108p)
- NAB3 (Nab3p)
- ACL4 (Acl4p)
- TAF12 (Taf12p)
- ESC1 (Esc1p)
- UBP3 (mRNA-binding ubiquitin-specific protease UBP3)
- GID7 (glucose-induced degradation complex subunit GID7)
- CMR1 (Cmr1p)
- SET4 (Set4p)
- UBC
- NFT1 (putative multidrug transporter NFT1)
- VID24 (glucose-induced degradation complex subunit VID24)
- IXR1 (DNA-binding transcription repressor IXR1)
- TCO89 (Tco89p)
- SBP1 (Sbp1p)
- MED7 (mediator complex subunit MED7)
- BFR1 (Bfr1p)
- CDC28 (cyclin-dependent serine/threonine-protein kinase CDC28)
- URN1 (Urn1p)
- PAT1 (deadenylation-dependent mRNA-decapping factor PAT1)
- MLP2 (Mlp2p)
- AIM4 (Aim4p)
- SSB2 (Hsp70 family ATPase SSB2)
- NUP1 (FG-nucleoporin NUP1)
- ASR1 (ubiquitin-protein ligase ASR1)
